autosomal recessive intellectual developmental disorder 46
Mus musculus, Alliance of Genome Resources disease annotations

An autosomal recessive intellectual developmental disorder that has material basis in homozygous mutation in the NDST1 gene on chromosome 5q33.

Identifier: DOID:0081210
Synonyms: intellectual disability, autosomal recessive 46; mental retardation, autosomal recessive 46; MRT46; NDST1-RELATED CONDITION
Parent terms: is a autosomal recessive intellectual developmental disorder
Evidence codes: IEA electronic annotation

Associated genes (1):
- Ndst1 (N-deacetylase/N-sulfotransferase (heparan glucosaminyl) 1): implicated via orthology, IEA based on NDST1 (Hsa)
